Organism: Mus musculus
Source: Gene Ontology annotations
Aspect: biological process
Evidence codes: IBA biological aspect of ancestor; IEA electronic annotation; TAS traceable author statement

Genes annotated directly (2):
- Shq1 (SHQ1 homolog (S. cerevisiae)): involved in, IEA; IBA
- Naf1: involved in, TAS PMID:27510903; IEA; IBA

GO term: box H/ACA snoRNP assembly
The aggregation, arrangement and bonding together of proteins and a box H/ACA snoRNA to form a box H/ACA small nucleolar ribonucleoprotein (snoRNP) complex.
Identifier: GO:0000493
Synonyms: box H/ACA small nucleolar ribonucleoprotein complex assembly
Parent terms: is a small nucleolar ribonucleoprotein complex assembly
